# ITK (IL2 inducible T cell kinase)

Organism: Homo sapiens
Source: KEA3, The Kinase Library library
Content: substrates predicted from peptide-array kinase motifs

Predicted substrates (69):
AGO2, AMER1, ARAF, ARHGAP32, ARHGEF15, ATL1, CD226, CD300LB, CEP89, CHERP, CRK, DAPP1, DOK3, ELP3, EPB41, EPB41L2, EPHB2, FCMR, FHIT, FLNC, FRK, GAB1, GBF1, GDI2, GHR,
GIT1, GRB7, GTF2I, KAT2A, KAT2B, KNL1, LILRB1, LILRB2, LILRB3, LPIN1, MPIG6B, MX2, NFYA, PAG1, PDGFRB, PDK1, PIK3R2, PKP4, PLCG2, PLEC, PLXNB1, PRAG1, PTBP1, PTPN12, RFTN1,
RPL4, RPS29, SIPA1L1, SIT1, SKAP1, SLC6A8, SRCIN1, STAM2, SYNE2, TCHP, TJP2, TP53BP2, TRA2A, UBE2E1, UBE2E2, UBE2E3, VAV3, VIM, WDR1
